trichloroethylene metabolic process
Rattus norvegicus, Gene Ontology annotations

The chemical reactions and pathways involving trichloroethylene, a toxic, colorless, photoreactive, chlorinated hydrocarbon liquid, commonly used as a metal degreaser and solvent.

Identifier: GO:0018979
Synonyms: TCE metabolic process; TCE metabolism; trichloroethene metabolic process; trichloroethene metabolism; trichloroethylene metabolism
Parent terms: is a halogenated hydrocarbon metabolic process
Aspect: biological process
Evidence codes: IDA direct assay

Genes annotated directly (1):
- Cyp2f4 (cytochrome P450, family 2, subfamily f, polypeptide 4): involved in, IDA PMID:15987776
